# 18667080-TableS8

Organism: Homo sapiens
Source: Harmonizome dataset GeneSigDB Published Gene Signatures
Set type: PubMedID
Association: gene-PubMedID associations by PubMedID of publication reporting gene signature
Measurement: association by data aggregation

Genes (212):
ACSBG1, ADGRG2, ADGRL2, ADIPOQ, AKAP12, ALDH1A2, AMIGO2, ARHGEF2, ARHGEF40, ART3, ASPM, ASPN, ATP8A1, BARD1, BRS3, BTN3A2, BTN3A3, CADPS2, CAMK2N1, CASQ1, CCNB1, CCT2, CD200, CD24P4, CD47,
CDC123, CDH10, CDH11, CDK1, CDK7, CDKN1C, CDO1, CELF2, CENPA, CENPN, CEP55, CFAP298, CKS1B, COL14A1, COL1A2, COL4A1, COL9A2, CPE, CRYM, CSE1L, CSNK1A1, CTSB, CYP11B1, CYP1B1, DCT,
DDX39B, DDX3Y, DKK1, DLGAP4, DLGAP5, DPYSL2, DZANK1, ECT2, EDNRA, EDNRB, ELF5, ENPP1, ENPP2, EPS15L1, FAXDC2, FBXW7, FGF9, FLG, FOXC1, FOXF2, FRZB, FST, FXYD6, FYN, FZD7,
GAS2, GLDC, GNRHR, GPM6B, GRB10, GSTM5, GULP1, HBA1, HDAC9, HEPH, HIKESHI, HLA-B, HMMR, HSD11B1, HSDL2, HSP90AA1, HSPA14, HSPA9, HSPD1, IGFBP7, IPO7, ITGA10, KDM4C, KIAA1549L, KLHL24,
KRR1, LGR5, LHX2, LMCD1, M6PR, MAGI1, MAL, MALT1, MAP1B, MARCKSL1, MCAM, MCM4, METAP2, MLANA, MLLT11, MLPH, MNMIP1, MRPS15, MTF2, NASP, NCAPG, NDC80, NEFL, NFATC1, NFIB,
NME1-NME2, NOVA1, NUDT1, NUDT6, NUP37, OLFM4, OPHN1, OR1D2, PAICS, PBK, PCSK2, PDE3B, PDGFB, PDGFD, PDZRN3, PLPP1, PLPP3, PLXNC1, PPP2R5C, PRDX2, PRPF19, PRPF40A, PSMA1, PSMB8, PSMC2,
PSMD1, PTTG1, PXDN, RASGRP1, RIN3, RIPOR1, RPL37A, RPL39L, RPS20, RRAGD, RRM2, RUNX1, RUNX3, SERPINB7, SERPINE2, SH3BP5, SHANK2, SLC24A2, SLC6A13, SLC6A14, SNW1, SOBP, SPRR1B, SRGN, SRP72,
SRSF7, STAT2, STON1, SULF1, SYDE1, SYN2, SYNJ1, TCEAL2, TGFBI, THBS1, TIMM8A, TMEM14B, TMEM47, TOP2A, TOX, TRO, TRPS1, TTC3, TTK, TYRP1, UBXN4, UQCRC2, USO1, VAMP1, VAMP8,
VCAN, VWA8, WFS1, WIF1, WIPI1, ZBTB20, ZBTB35, ZCCHC24, ZEB2, ZNF280A, ZNF710, ZWILCH

Study: PMID:18667080
Link: http://genesigdb.org/genesigdb/signaturedetail.jsp?signatureId=18667080-TableS8
